# LNd neuron

Organism: Drosophila melanogaster
Source: FlyBase phenotype annotations (phenotypic class, or the anatomical structure affected)

Lateral period-expressing neuron (LN) of the adult brain whose cell body is located in the dorsal-most cluster of LNs. There are six of these cells per hemisphere (Schubert et al., 2018; Ma et al., 2021). Initially all LNds follow the anterior optic tract (AOT) to the surface of the lateral horn (LH) (Schubert et al., 2018). These neurons project axons to the dorsal protocerebrum and terminate predominantly in the neuropil region close to the pars intercerebralis. These projections overlap with those of the DN neurons and many project contralaterally through the dorsal fusion commissure. These cells are a heterogeneous population with different combinations of cryptochrome (CRY), ion transport peptide (ITP) and neuropeptide F (sNPF) expression (Schubert et al., 2018). They are evening cells (Liang et al., 2016; Liang et al., 2017; Delventhal et al., 2019).

Genes whose perturbation gives this phenotype (2):
- Fer2 (48 related 2): Fer2<e03248> PMID:19966839
- Pdf (Pigment-dispersing factor): Pdf<01> PMID:15356209

Identifier: FBbt:00004045
Synonyms: dorsal adult lateral neuron; dorsolateral neurons; LNd
Parent terms: is a LN period neuron; is a adult evening cell
